# NONHSAG036921

Organism: Homo sapiens
Source: miEAA, NPInter precursor

microRNAs (10):
hsa-mir-148a, hsa-mir-148b, hsa-mir-181c, hsa-mir-181d, hsa-mir-196a-2, hsa-mir-216b, hsa-mir-222, hsa-mir-32, hsa-mir-99a, hsa-mir-99b
